Organism: Saccharomyces cerevisiae S288C
Source: Gene Ontology annotations
Aspect: molecular function
Evidence codes: IDA direct assay; IEA electronic annotation; IMP mutant phenotype; RCA reviewed computational analysis

Genes annotated directly (2):
- ALG13: contributes to, IMP PMID:15615718; IDA PMID:16100113; IMP PMID:16100113 | enables, IEA
- ALG14: contributes to, IMP PMID:15615718; IDA PMID:16100113; IMP PMID:16100113

Complexes and other annotated entities (1):
- UDP-N-acetylglucosamine transferase complex: enables, IDA PMID:16100110; RCA (part of dolichol-linked oligosaccharide biosynthetic process; occurs in cytosol; has input N-acetyl-D-glucosaminyldiphosphodolichol; has input UDP-N-acetyl-alpha-D-glucosamine(2-); has output N,N'-diacetylchitobiosyldiphosphodolichol)

GO term: N-acetylglucosaminyldiphosphodolichol N-acetylglucosaminyltransferase activity
Catalysis of the reaction: UDP-N-acetyl-D-glucosamine + N-acetyl-D-glucosaminyl-diphosphodolichol = UDP + N,N''-diacetylchitobiosyldiphosphodolichol.
Identifier: GO:0004577
Parent terms: is a acetylglucosaminyltransferase activity
